Disease: non-syndromic X-linked intellectual disability 100
Species: Homo sapiens
Database: Alliance of Genome Resources disease annotations
Description: A non-syndromic X-linked intellectual disability characterized by mild to moderate intellectual disability that has material basis in hemizygous mutation in the KIF4A gene on chromosome Xq13.1.
Identifier: DOID:0112040
Synonyms: INTELLECTUAL DISABILITY, X-LINKED 100; MRX100; XLID100; X-linked intellectual developmental disorder 100; X-linked mental retardation 100
Parent terms: is a non-syndromic X-linked intellectual disability; is a X-linked recessive disease
Evidence codes: IAGP association of genotype and phenotype

Associated genes (1):
- KIF4A (kinesin family member 4A): implicated, IAGP
